# CLDN1

Organism: Homo sapiens
Source: miEAA, miRTarBase mature

microRNAs (34):
hsa-miR-335-5p, hsa-miR-3688-3p, hsa-miR-6858-5p, hsa-miR-653-3p, hsa-miR-4286, hsa-miR-7161-5p, hsa-miR-142-5p, hsa-miR-1285-5p, hsa-miR-548c-3p, hsa-miR-4689, hsa-miR-29b-3p, hsa-miR-338-5p, hsa-miR-3942-3p, hsa-miR-6124, hsa-miR-29a-3p, hsa-miR-642a-5p, hsa-miR-376c-3p, hsa-miR-337-3p, hsa-miR-1470, hsa-miR-3117-5p, hsa-miR-3148, hsa-miR-141-5p, hsa-miR-1224-5p, hsa-miR-3915, hsa-miR-375-3p,
hsa-miR-5003-5p, hsa-miR-3928-3p, hsa-miR-1304-3p, hsa-miR-548u, hsa-miR-155-5p, hsa-miR-5100, hsa-miR-4667-3p, hsa-miR-10b-3p, hsa-miR-1243
